# status epilepticus

Organism: Mus musculus
Source: Alliance of Genome Resources disease annotations
Evidence codes: IEA electronic annotation

A prolonged seizure or seizures repeated frequently enough to prevent recovery between episodes occurring over a period of 20-30 minutes. The most common subtype is generalized tonic-clonic status epilepticus, a potentially fatal condition associated with neuronal injury and respiratory and metabolic dysfunction. Nonconvulsive forms include petit mal status and complex partial status, which may manifest as behavioral disturbances. Simple partial status epilepticus consists of persistent motor, sensory, or autonomic seizures that do not impair cognition (see also EPILEPSIA PARTIALIS CONTINUA). Subclinical status epilepticus generally refers to seizures occurring in an unresponsive or comatose individual in the absence of overt signs of seizure activity. (From N Engl J Med 1998 Apr 2;338(14):970-6; Neurologia 1997 Dec;12 Suppl 6:25-30)

Associated genes (120):
- Abat (4-aminobutyrate aminotransferase): implicated via orthology, IEA based on Abat (Rno)
- Abcb1b (ATP-binding cassette, sub-family B member 1B): marker via orthology, IEA based on Abcb1b (Rno)
- Abcc2 (ATP-binding cassette, sub-family C member 2): marker via orthology, IEA based on Abcc2 (Rno)
- Abcc8 (ATP-binding cassette, sub-family C member 8): marker via orthology, IEA based on Abcc8 (Rno)
- Abcg2 (ATP binding cassette subfamily G member 2 (Junior blood group)): marker via orthology, IEA based on Abcg2 (Rno)
- Acan (aggrecan): marker via orthology, IEA based on Acan (Rno)
- Adam10 (a disintegrin and metallopeptidase domain 10): marker via orthology, IEA based on Adam10 (Rno)
- Adam9 (ADAM metallopeptidase domain 9): marker via orthology, IEA based on Adam9 (Rno)
- Aif1 (allograft inflammatory factor 1): marker via orthology, IEA based on Aif1 (Rno)
- Alad (aminolevulinate, delta-, dehydratase): marker via orthology, IEA based on Alad (Rno)
- Ank3 (ankyrin 3, epithelial): marker via orthology, IEA based on Ank3 (Rno)
- Apex1 (apurinic/apyrimidinic endonuclease 1): marker via orthology, IEA based on Apex1 (Rno)
- Apod (apolipoprotein D): marker via orthology, IEA based on Apod (Rno)
- Aqp1 (aquaporin 1): marker via orthology, IEA based on Aqp1 (Rno)
- Aqp4 (aquaporin 4): implicated via orthology, IEA based on Aqp4 (Rno)
- Ascl1 (achaete-scute family bHLH transcription factor 1): marker via orthology, IEA based on Ascl1 (Rno)
- Atm (ataxia telangiectasia mutated): marker via orthology, IEA based on Atm (Rno)
- Bax (BCL2-associated X protein): marker via orthology, IEA based on Bax (Rno)
- Bcl2 (B cell leukemia/lymphoma 2): marker via orthology, IEA based on Bcl2 (Rno)
- Bcl2l1 (BCL2-like 1): marker via orthology, IEA based on Bcl2l1 (Rno)
- Bcl2l2 (BCL2-like 2): marker via orthology, IEA based on Bcl2l2 (Rno)
- Bdnf (brain derived neurotrophic factor): implicated via orthology, IEA based on BDNF (Hsa), Bdnf (Rno)
- Becn1 (beclin 1, autophagy related): marker via orthology, IEA based on Becn1 (Rno)
- Bid (BH3 interacting domain death agonist): marker via orthology, IEA based on Bid (Rno)
- Casp2 (caspase 2): marker via orthology, IEA based on Casp2 (Rno)
- Casp3 (caspase 3): marker via orthology, IEA based on Casp3 (Rno)
- Casp6 (caspase 6): implicated via orthology, IEA based on Casp6 (Rno)
- Casp8 (caspase 8): marker via orthology, IEA based on Casp8 (Rno)
- Ccl2 (C-C motif chemokine ligand 2): marker via orthology, IEA based on Ccl2 (Rno)
- Ccl3 (C-C motif chemokine ligand 3): marker via orthology, IEA based on Ccl3 (Rno)
- Ccl4 (C-C motif chemokine ligand 4): marker via orthology, IEA based on Ccl4 (Rno)
- Ccnd1 (cyclin D1): implicated via orthology, IEA based on Ccnd1 (Rno)
- Ccr5 (C-C motif chemokine receptor 5): marker via orthology, IEA based on Ccr5 (Rno)
- Cfl1 (cofilin 1, non-muscle): marker via orthology, IEA based on Cfl1 (Rno)
- Ckmt1 (creatine kinase, mitochondrial 1, ubiquitous): marker via orthology, IEA based on Ckmt1 (Rno)
- Cnr1 (cannabinoid receptor 1): marker via orthology, IEA based on Cnr1 (Rno)
- Crp (C-reactive protein, pentraxin-related): marker via orthology, IEA based on Crp (Rno)
- Cx3cl1 (C-X3-C motif chemokine ligand 1): implicated via orthology, IEA based on Cx3cl1 (Rno)
- Cx3cr1 (C-X3-C motif chemokine receptor 1): implicated via orthology, IEA based on Cx3cr1 (Rno)
- Cxcl1 (C-X-C motif chemokine ligand 1): marker via orthology, IEA based on Cxcl1 (Rno)
- Cxcl12 (C-X-C motif chemokine ligand 12): marker via orthology, IEA based on Cxcl12 (Rno)
- Cyp11a1 (cytochrome P450, family 11, subfamily a, polypeptide 1): marker via orthology, IEA based on Cyp11a1 (Rno)
- Dab1 (disabled 1): marker via orthology, IEA based on Dab1 (Rno)
- Dmd (dystrophin, muscular dystrophy): marker via orthology, IEA based on Dmd (Rno)
- Dpysl2 (dihydropyrimidinase-like 2): marker via orthology, IEA based on Dpysl2 (Rno)
- Elavl4 (ELAV like RNA binding protein 4): marker via orthology, IEA based on Elavl4 (Rno)
- Erbb4 (erb-b2 receptor tyrosine kinase 4): implicated via orthology, IEA based on Erbb4 (Rno)
- Gabrb3 (GABRB3, gamma-aminobutyric acid type A receptor subunit beta 3): marker via orthology, IEA based on Gabrb3 (Rno)
- Ghsr (growth hormone secretagogue receptor): marker via orthology, IEA based on Ghsr (Rno)
- Gjb6 (gap junction protein, beta 6): marker via orthology, IEA based on Gjb6 (Rno)
- Gria1 (glutamate receptor, ionotropic, AMPA1 (alpha 1)): marker via orthology, IEA based on Gria1 (Rno)
- Gria2 (glutamate receptor, ionotropic, AMPA2 (alpha 2)): marker via orthology, IEA based on Gria2 (Rno)
- Grik1 (glutamate receptor, ionotropic, kainate 1): implicated via orthology, IEA based on Grik1 (Rno)
- Grin1 (glutamate receptor, ionotropic, NMDA1 (zeta 1)): marker via orthology, IEA based on Grin1 (Rno)
- Grin2a (glutamate receptor, ionotropic, NMDA2A (epsilon 1)): marker via orthology, IEA based on Grin2a (Rno)
- Grin2b (glutamate receptor, ionotropic, NMDA2B (epsilon 2)): marker via orthology, IEA based on Grin2b (Rno)
- Grn (granulin): marker via orthology, IEA based on Grn (Rno)
- Gsk3b (glycogen synthase kinase 3 beta): marker via orthology, IEA based on Gsk3b (Rno)
- H2ax (H2A.X variant histone): implicated via orthology, IEA based on H2ax (Rno)
- Hcn1 (hyperpolarization activated cyclic nucleotide gated potassium channel 1): marker via orthology, IEA based on Hcn1 (Rno)
- Hmox1 (heme oxygenase 1): marker via orthology, IEA based on Hmox1 (Rno)
- Hrh3 (histamine receptor H3): marker via orthology, IEA based on Hrh3 (Rno)
- Hsd11b1 (hydroxysteroid 11-beta dehydrogenase 1): marker via orthology, IEA based on Hsd11b1 (Rno)
- Hspa1a (heat shock protein family A (Hsp70) member 1A): marker via orthology, IEA based on HSPA1A (Hsa)
- Htra2 (HtrA serine peptidase 2): marker via orthology, IEA based on Htra2 (Rno)
- Idh2 (isocitrate dehydrogenase 2 (NADP+), mitochondrial): implicated via orthology, IEA based on Idh2 (Rno)
- Il18 (interleukin 18): implicated via orthology, IEA based on Il18 (Rno)
- Il1b (interleukin 1 beta): marker via orthology, IEA based on Il1b (Rno)
- Il6st (interleukin 6 signal transducer): marker via orthology, IEA based on Il6st (Rno)
- Kcnc4 (potassium voltage gated channel, Shaw-related subfamily, member 4): marker via orthology, IEA based on Kcnc4 (Rno)
- Kcnj11 (potassium inwardly rectifying channel, subfamily J, member 11): marker via orthology, IEA based on Kcnj11 (Rno)
- Kcnk3 (potassium channel, subfamily K, member 3): marker via orthology, IEA based on Kcnk3 (Rno)
- Mef2c (myocyte enhancer factor 2C): marker via orthology, IEA based on Mef2c (Rno)
- Mfn1 (mitofusin 1): marker via orthology, IEA based on Mfn1 (Rno)
- Mmp9 (matrix metallopeptidase 9): marker via orthology, IEA based on Mmp9 (Rno)
- Mtor (mechanistic target of rapamycin kinase): implicated via orthology, IEA based on Mtor (Rno)
- Ncf2 (neutrophil cytosolic factor 2): implicated via orthology, IEA based on Ncf2 (Rno)
- Nefh (neurofilament, heavy polypeptide): marker via orthology, IEA based on NEFH (Hsa)
- Nlgn1 (neuroligin 1): marker via orthology, IEA based on Nlgn1 (Rno)
- Nlgn2 (neuroligin 2): marker via orthology, IEA based on Nlgn2 (Rno)
- Npy (neuropeptide Y): marker via orthology, IEA based on Npy (Rno)
- Nqo1 (NAD(P)H dehydrogenase, quinone 1): marker via orthology, IEA based on Nqo1 (Rno)
- Nr3c1 (nuclear receptor subfamily 3, group C, member 1): marker via orthology, IEA based on Nr3c1 (Rno)
- Nrg1 (neuregulin 1): marker via orthology, IEA based on Nrg1 (Rno)
- Nt5e (5' nucleotidase, ecto): marker via orthology, IEA based on Nt5e (Rno)
- Ntf3 (neurotrophin 3): marker via orthology, IEA based on Ntf3 (Rno)
- Ogg1 (8-oxoguanine DNA-glycosylase 1): marker via orthology, IEA based on Ogg1 (Rno)
- Olig2 (oligodendrocyte transcription factor 2): marker via orthology, IEA based on Olig2 (Rno)
- Osbpl2 (oxysterol binding protein-like 2): marker via orthology, IEA based on Osbpl2 (Rno)
- Pafah1b1 (platelet-activating factor acetylhydrolase, isoform 1b, subunit 1): marker via orthology, IEA based on Pafah1b1 (Rno)
- Pafah1b2 (platelet-activating factor acetylhydrolase, isoform 1b, subunit 2): marker via orthology, IEA based on Pafah1b2 (Rno)
- Pcp4 (Purkinje cell protein 4): marker via orthology, IEA based on Pcp4 (Rno)
- Pgf (placental growth factor): marker via orthology, IEA based on Pgf (Rno)
- Plat (plasminogen activator, tissue): implicated via orthology, IEA based on Plat (Rno)
- Plau (plasminogen activator, urokinase): marker via orthology, IEA based on Plau (Rno)
- Plaur (plasminogen activator, urokinase receptor): marker via orthology, IEA based on Plaur (Rno)
- Polg (polymerase (DNA directed), gamma): marker via orthology, IEA based on Polg (Rno)
- Ppp1r1b (protein phosphatase 1, regulatory inhibitor subunit 1B): implicated via orthology, IEA based on Ppp1r1b (Rno)
- Prkcb (protein kinase C, beta): marker via orthology, IEA based on Prkcb (Rno)
- Prox1 (prospero homeobox 1): marker via orthology, IEA based on Prox1 (Rno)
- Ptger2 (prostaglandin E receptor 2 (subtype EP2)): implicated via orthology, IEA based on Ptger2 (Rno)
- Ptgs2 (prostaglandin-endoperoxide synthase 2): implicated via orthology, IEA based on Ptgs2 (Rno)
- Ptk2b (PTK2 protein tyrosine kinase 2 beta): marker via orthology, IEA based on Ptk2b (Rno)
- Ptprz1 (protein tyrosine phosphatase receptor type Z, polypeptide 1): marker via orthology, IEA based on Ptprz1 (Rno)
- Qdpr (quinoid dihydropteridine reductase): marker via orthology, IEA based on Qdpr (Rno)
- Rela (Rela proto-oncogene, NFKB subunit): implicated via orthology, IEA based on Rela (Rno)
- Reln (reelin): marker via orthology, IEA based on Reln (Rno)
- Rgs4 (regulator of G-protein signaling 4): marker via orthology, IEA based on Rgs4 (Rno)
- Slc6a8 (solute carrier family 6 (neurotransmitter transporter, creatine), member 8): marker via orthology, IEA based on Slc6a8 (Rno)
- Slc8a1 (solute carrier family 8 (sodium/calcium exchanger), member 1): marker via orthology, IEA based on Slc8a1 (Rno)
- Slc8a2 (solute carrier family 8 (sodium/calcium exchanger), member 2): marker via orthology, IEA based on Slc8a2 (Rno)
- Slc8a3 (solute carrier family 8 (sodium/calcium exchanger), member 3): marker via orthology, IEA based on Slc8a3 (Rno)
- Snta1 (syntrophin, acidic 1): marker via orthology, IEA based on Snta1 (Rno)
- Socs3 (suppressor of cytokine signaling 3): marker via orthology, IEA based on Socs3 (Rno)
- Sod2 (superoxide dismutase 2, mitochondrial): marker via orthology, IEA based on Sod2 (Rno)
- Src (src proto-oncogene, non-receptor tyrosine kinase): implicated via orthology, IEA based on Src (Rno)
- Sstr4 (somatostatin receptor 4): marker via orthology, IEA based on Sstr4 (Rno)
- Tfam (transcription factor A, mitochondrial): marker via orthology, IEA based on Tfam (Rno)
- Tnf (tumor necrosis factor): marker via orthology, IEA based on Tnf (Rno)
- Xrn2 (5'-3' exoribonuclease 2): marker via orthology, IEA based on Xrn2 (Rno)

Identifier: DOID:1824
Synonyms: absence status; Complex Partial Status Epilepticus; Electrographic Status Epilepticus; Generalized Convulsive Status Epilepticus; Generalized Status Epilepticus; grand mal status
Parent terms: is a epilepsy
